Organism: Homo sapiens
Source: Gene Ontology annotations
Aspect: biological process
Evidence codes: IDA direct assay; IEA electronic annotation; IMP mutant phenotype; ISS sequence or structural similarity; NAS non-traceable author statement

Genes annotated directly (11):
- CCR7 (C-C motif chemokine receptor 7): involved in, ISS; IEA
- CD276 (CD276 molecule): involved in, IEA
- CD47 (CD47 molecule): involved in, IMP (occurs in peripheral blood mononuclear cell; part of cellular response to interleukin-12) PMID:11509594
- ISG15 (ISG15 ubiquitin like modifier): involved in, IMP PMID:22859821
- RIPK3 (receptor interacting serine/threonine kinase 3): involved in, ISS; IEA
- SIRPA (signal regulatory protein alpha): involved in, IMP (occurs in peripheral blood mononuclear cell; part of cellular response to interleukin-12) PMID:11509594
- TNFRSF14 (TNF receptor superfamily member 14): involved in, NAS PMID:37167762
- TNFSF14 (TNF superfamily member 14): involved in, NAS PMID:37167762
- UBA5 (ubiquitin like modifier activating enzyme 5): involved in, IEA
- UFC1 (ubiquitin-fold modifier conjugating enzyme 1): involved in, ISS; IEA
- UFSP2 (UFM1 specific peptidase 2): involved in, IEA

Shown not to apply (1):
ZNF683

Complexes and other annotated entities (1):
- TNFSF14-TNFRSF14 receptor complex: involved in, NAS PMID:37167762

Further genes annotated to more specific terms (106):
APP ARID5A AXL BTN3A1 BTN3A2 C1QBP CCR2 CD14 CD160 CD2 CD244 CD274 CEBPG CLEC7A CR1 CRTAM CYRIB DDIT3 EBI3 F2RL1 FADD FOXP3 FZD5 GAS6 HAVCR2
HLA-A HLA-DPA1 HLA-DPB1 HLA-DRB1 HMGB1 HMHB1 HMSD HSPD1 IFNL1 IL12A IL12B IL12RB1 IL12RB2 IL18 IL18R1 IL18RAP IL19 IL1B IL1R1 IL20RA IL20RB IL21 IL23A IL23R IL27
IL33 IL33R IL36RN INHA INHBA IRGM ISL1 LAPTM5 LGALS9 LGALS9B LGALS9C LILRB1 LILRB4 MIR24-1 MIR708 NR1H4 PDCD1LG2 PDE4B PDE4D PRNP PSMA1 PSMA2 PSMA3 PSMA4 PSMA5
PSMA6 PSMA7 PSMB1 PSMB10 PSMB2 PSMB3 PSMB4 PSMB8 PSMB9 PTPN22 PYCARD RARA SCRIB SLAMF1 SLAMF6 SLC11A1 SLC7A5 TLR3 TLR4 TLR7 TLR8 TLR9 TNFSF4 TXK VSIR
WNT5A XCL1 ZC3H12A ZFPM1 ZNF683 ZP3

GO term: regulation of type II interferon production
Any process that modulates the frequency, rate, or extent of interferon-gamma production. Interferon-gamma is also known as type II interferon.
Identifier: GO:0032649
Synonyms: regulation of interferon-gamma production
Parent terms: is a regulation of cytokine production
Regulates: regulates type II interferon production
Child terms with annotated genes: negative regulation of type II interferon production (38); positive regulation of type II interferon production (76)
